microRNA set: Antigen processing and presentation
Species: Homo sapiens
Database: miEAA, miRPathDB KEGG mature

microRNAs (10):
- hsa-miR-141-5p
- hsa-miR-148a-3p
- hsa-miR-152-3p
- hsa-miR-203a-3p
- hsa-miR-425-3p
- hsa-miR-626
- hsa-miR-6750-5p
- hsa-miR-6798-3p
- hsa-miR-6822-5p
- hsa-miR-6876-3p
